Decreased Liver Triglyceride Level MP:0009356
Mus musculus, Enrichr library MGI Mammalian Phenotype Level 4 2024

Set type: genes associated with a phenotype
Resource: http://www.informatics.jax.org/

Genes (83):
Abhd6 Acacb Acot13 Adipor2 Agrp Akt1 Akt2 C1qtnf1 C1qtnf2 C1qtnf5 Cav1 Cbl Ccdc3 Ccdc92 Ccny Cdkal1 Ces1g Crbn Creb3 Scp2 Cxcl14 Cyth3 Dgat1 Dgat2 Fabp1
Ffar3 Foxo1 Foxo6 G0s2 Gatm Gpam Helz2 Hif1an Hkdc1 Ilrun INS Jund Lep LINC01157 Lipe Lpin1 Lrp6 Lyplal1 Mapk8ip1 Mgll Mlxipl Mtfmt Negr1 Nr1d1 Nr2c2
Or4m1 Pank1 Pck1 Phkb Plin2 Plin5 Pnpla7 Pon3 Ppard Ppargc1a Prkab1 Prkar2b Prkcd Ptpn11 Retn Cd36 Scd1 Serpine1 Sertad2 SI Sik3 Slc13a5 Slc25a24 Slc27a5 Slc67a1
Socs2 Sox17 Sra1 Srebf1 Stard10 Tlr4 Tmem68 Zbtb22
